# cardiac muscle cell proliferation

Organism: Canis lupus familiaris
Source: Gene Ontology annotations
Aspect: biological process
Evidence codes: IEA electronic annotation

The expansion of a cardiac muscle cell population by cell division.

Genes annotated directly: involved in, IEA (4):
TGFB2, NOTCH1, DIPK2A, BMP10

Identifier: GO:0060038
Synonyms: cardiac myocyte proliferation; heart muscle cell proliferation
Parent terms: is a striated muscle cell proliferation; part of cardiac muscle tissue growth
